OSR2 (odd-skipped related transciption factor 2)
Homo sapiens, DoRothEA, low-confidence levels D and E

Confidence scale: A (highest, curated) to E (lowest, predicted from motifs or co-expression)

Confidence E, positive mode of regulation (525):
AADACL2, ABCA9, ABCB5, ABCC2, ABCG2, ABI3BP, ACP4, ACTC1, ACTG2, ADAD2, ADAM33, ADAMTS10, ADAMTS5, ADAMTSL1, ADD3, ADGRA2, ADGRD1, ADH1B, ADIPOQ, ADRA2C, AGTR1, AKR1C1, ALDH3B1, ANGPT1, ANGPT4,
ANGPTL1, ANGPTL5, ANKMY2, AOX1, APCDD1, APLP2, APOB, APOD, AR, ARHGAP28, ARHGEF25, ARHGEF40, ARHGEF6, ARID1A, ASB13, ASTN2, ATXN2, AXL, B4GALNT4, BACE1, BACH2, BCAT1, BHMT2, BICDL1, BMP4,
BNC2, BOC, BPGM, BRI3BP, BZW2, C14orf132, C1QTNF7, C1S, C20orf141, C2orf81, C7, CACNA2D4, CADM3, CALHM2, CALHM5, CALM1, CALN1, CAMK2G, CAMSAP1, CAPN6, CARMIL1, CASTOR3P, CBS, CCL14, CCN5,
CCND3, CD248, CD34, CD93, CDC42EP5, CDH1, CDH20, CDKL5, CFAP161, CFAP276, CFD, CHST14, CHST7, CIDEC, CILP, CIZ1, CLDN11, CLIC4, CLSTN2, CNKSR2, CNN3, CNOT12, CNRIP1, CNTFR, COL14A1,
COL16A1, COL1A1, COL1A2, COL3A1, COL5A1, COL5A2, COL6A1, COL6A2, COL6A3, COLGALT1, COMP, CORO6, CP, CPA3, CPA6, CPEB1, CPVL, CRIM1, CRIPT, CRISPLD2, CRLF1, CRTAP, CSGALNACT1, CSPG4, CTHRC1,
CTSK, CXCL5, CYBRD1, CYP4F12, CYP4X1, CYP4Z1, CYRIB, DAB1, DCLK1, DCN, DDR2, DISP2, DLX6, DNAI4, DNM1, DPT, DSE, EBF1, EBF2, EBF4, EFEMP1, EFHD1, EFNA2, EGFR, EID2B,
ELAPOR1, ELN, EMP1, EMX2, EN1, EP400, EPHA4, ERN1, ETNK2, EYA2, F10, F3, FABP4, FAM120C, FAM133A, FAM162B, FAM174C, FAM180A, FBLN1, FBLN2, FBLN5, FBLN7, FBN1, FBXO11, FCGRT,
FEZ1, FGF10, FGFR1, FHL5, FIBIN, FKBP11, FMO1, FNDC10, FOLR2, FOXG1, FRYL, FSTL1, FUCA2, FZD4, GALNT15, GAS1, GAS6, GASK1A, GATA2, GDF10, GDF6, GFRA4, GGT5, GLIS1, GLMP,
GLT8D2, GPBAR1, GPC3, GPR158, GPR17, GPX3, GPX8, GRID1, GRIK5, GSTM5, HAAO, HDAC2, HGFAC, HIF3A, HIPK3, HMCN2, HRCT1, HSPA12B, HSPB2, HSPB6, HTRA1, HTT, IFI30, IGDCC4, IGF1,
IGFBP5, IGFBP6, IGFBP7, IGFBPL1, IGSF10, IL16, IL17D, IQGAP1, IRS2, IRX6, ISLR, ISM1, ITGA3, KAZALD1, KCNIP3, KCNK12, KCNN2, KCNQ3, KCNS2, KIAA0319L, KLF4, KLHL14, KSR2, KTN1, LAMA2,
LCN10, LCN6, LDLRAD2, LGI1, LGI2, LGI4, LGR5, LHCGR, LHFPL6, LIMD1, LMO2, LMO3, LMOD1, LOX, LOXL4, LPAR1, LRP1, LRP5, LRP8, LRRN3, LRRN4CL, LSAMP, LTBP4, LVRN, LYPD3,
LYVE1, MAF, MAMDC2, MAN2B2, MAP1A, MAP1B, MAP3K12, MARVELD1, MASP1, MATN3, MCHR1, MED15, MEDAG, MEIS1, MEIS3, MFAP4, MFAP5, MFGE8, MGP, MGST1, MLEC, MLLT3, MLXIP, MMEL1, MMP14,
MMP17, MMP2, MMP24, MMP25, MMRN1, MN1, MPRIP, MRC1, MS4A6A, MSL1, MSX1, MXRA8, MYOC, MYOCD, N4BP2L1, NAAA, NALF2, NAP1L3, NBEA, NBL1, NDP, NEGR1, NEURL2, NEXMIF, NFAT5,
NFATC4, NID1, NIPAL2, NKD1, NMU, NOL4L, NOTCH4, NOVA1, NPPB, NPR1, NR2F2, NRG3, NSMAF, NTF3, NTN1, NTRK3, NUDT4, NUFIP2, OGN, OLFM2, OLFML1, OLFML3, OMD, OSR1, OTUB1,
P2RX2, PALM, PALM2AKAP2, PAPSS2, PCSK9, PDE4D, PDE5A, PDE7B, PDGFD, PDGFRB, PDGFRL, PDK3, PDZRN3, PGAP6, PGF, PI16, PID1, PIGF, PIGP, PIM1, PKD2L2, PKHD1, PKHD1L1, PLA2G2A, PLA2G5,
PLAC9, PLBD1, PLEKHG4, PLPP3, PLTP, PLXNA4, PLXND1, PMP22, PNLIPRP3, PNMT, PODN, PODNL1, PODXL2, POU3F3, POU4F1, PPARG, PPL, PRELP, PRKD1, PRSS36, PRUNE2, PSRC1, PTGDS, PTGES, PTGIS,
PTH1R, PTH2, QPRT, RAMP2, RASD1, RBM39, RECK, RERGL, RGS22, RIMS1, RIPOR3, RNASE1, RNF112, RNF215, RNF220, RPS6KA3, RSPO3, RUNX2, SCARA5, SCARF2, SCFD1, SCN1B, SCUBE1, SCUBE2, SDC3,
SEMA6D, SEPTIN11, SERPINB8, SERPINF1, SERPING1, SETD1B, SFRP1, SFRP2, SFTPB, SGCA, SH3PXD2B, SHE, SHISA3, SIGLEC1, SIGLEC7, SIGLEC8, SIGLEC9, SIX5, SLC13A2, SLC16A11, SLC17A7, SLC1A7, SLC27A5, SLC45A1, SLC66A1LP,
SLC66A3, SLC7A11, SMOC1, SNED1, SORCS2, SOX13, SPOCK1, SPON2, SPTB, SRPX, SSC5D, ST6GALNAC5, ST8SIA6, STC1, STRC, STXBP2, STXBP6, SUSD5, SVEP1, SYTL4, TAB1, TAMALIN, TBX18, TCEAL1, TCF21,
TCF4, TCN2, TENT4B, TFF3, THAP2, THBS2, TLE1, TMC2, TMEM119, TMEM130, TMEM132C, TMEM145, TMEM200B, TMEM239, TMEM35A, TMEM59L, TNFSF9, TNS2, TPRG1, TPSAB1, TPSB2, TPST1, TRARG1, TREML2, TRHDE,
TRHR, TRIM50, TSC22D3, TSHZ2, TSKU, TSPAN8, TTC3, TTC7A, TUB, TWIST2, TXNDC5, UBTF, USP7, VASN, VEGFD, VGLL3, VIM, VIT, VMO1, VWCE, XG, XKR4, XPNPEP2, ZFTA, ZNF385B
